Organism: Homo sapiens
Source: Human Phenotype Ontology gene annotations

Genes with this phenotype in their diseases (13):
- COL7A1 (collagen type VII alpha 1 chain): Localized dystrophic epidermolysis bullosa, pretibial form (ORPHA:79410, occasional)
- DCLRE1C (DNA cross-link repair 1C): severe combined immunodeficiency due to DCLRE1C deficiency (OMIM:602450, 1/1)
- GNA14 (G protein subunit alpha 14): Kaposiform hemangioendothelioma (ORPHA:2122, frequent)
- HAVCR2 (hepatitis A virus cellular receptor 2): Subcutaneous panniculitis-like T-cell lymphoma (ORPHA:86884, very frequent)
- KIT (KIT proto-oncogene, receptor tyrosine kinase): Cutaneous mastocytoma (ORPHA:79455, frequent)
- KRT14 (keratin 14): Localized epidermolysis bullosa simplex (ORPHA:79400, very rare)
- KRT5 (keratin 5): Dowling-Degos disease (ORPHA:79145, occasional); Localized epidermolysis bullosa simplex (ORPHA:79400, very rare)
- MEFV (MEFV innate immunity regulator, pyrin): Sweet syndrome (ORPHA:3243, very frequent)
- POFUT1 (protein O-fucosyltransferase 1): Dowling-Degos disease (ORPHA:79145, occasional)
- POGLUT1 (protein O-glucosyltransferase 1): Dowling-Degos disease (ORPHA:79145, occasional)
- PSENEN (presenilin enhancer, gamma-secretase subunit): Dowling-Degos disease (ORPHA:79145, occasional)
- PTPN6 (protein tyrosine phosphatase non-receptor type 6): Sweet syndrome (ORPHA:3243, very frequent)
- XPA (XPA, DNA damage recognition and repair factor): xeroderma pigmentosum group A (OMIM:278700, 1/1)

Phenotype: Erythematous papule
A circumscribed, solid elevation of skin with no visible fluid that is reddish (erythematous) in color.
Identifier: HP:0030350
Parent terms: is a Papule
